Organism: Homo sapiens
Source: Harmonizome dataset COSMIC Cell Line Gene Mutation Profiles
Set type: cell line
Association: gene-cell line associations by mutation of gene in cell line
Measurement: gene mutation by data aggregation

Genes (530):
AHCTF1, ALMS1, KIAA0232, ZBTB41, MAP2K1, ACTL7B, LRRC56, SAMD9L, SEC16B, SYNE2, TFG, TEP1, TTN, NUTM2F, SEMA4C, PCGF1, KIF3B, ASPG, RNF139, ZFHX3, SLC41A3, MAP3K13, SPTAN1, MPZL2, PRUNE2,
ANKAR, CBY2, CAPN3, CHRFAM7A, JPH2, ZNF77, ARFGEF3, ATP1A2, RPS28, PHKA1, LOXL2, D2HGDH, EXOSC9, HPDL, PSD4, ANKRD11, NF1, COMP, IQCE, ASXL2, CNTNAP2, GPR179, ZSCAN32, FAM174A, RASA2,
DLGAP2, SPI1, FAM131A, UGDH, IL34, MCM7, FKBP15, SNX33, P2RY10, HRH4, CPNE7, SSH3, NLRP4, BMP7, ANKRD20A4P, MIER2, OR2AK2, WRAP73, UTP14C, GNAS, OR5D13, MICU3, HECW2, IGSF1, TRIM16,
GPR37, MAP3K21, ZFPM2, TBXT, BCL10, MCM3, CARM1, HERC1, PCDH11X, ARID5B, ZNF544, CHTF18, KCNJ12, PPP6R1, MSRA, PIK3AP1, FLG, ROBO2, CTRB2, NCKAP5L, COBL, APBA2, TPTE, KLHDC8A, LOC284023,
THAP9, YBX1, PABIR3, PTPN3, UPRT, CCDC18, TSEN54, C2CD3, BICRAL, SLC27A5, FAM110A, ATP1A3, PCDHGA7, HACE1, DVL3, VAV1, CPNE1, KLK2, MUC19, SEC14L6, NUAK2, MUC6, ANKEF1, CST9L, NANP,
SNX32, HELZ2, ARHGAP4, IL23A, PGLYRP2, NMS, LUC7L2, DUOXA2, ABL2, MRTFA, AARS1, PIKFYVE, GUF1, BANP, OR6B3, GDF15, HUWE1, COPA, GIGYF2, PACS1, CD163, CDH1, NUP205, PRODH, KRTAP10-2,
ZNF717, ALG2, RNF111, SSH1, MAP1B, DPP6, NCBP1, HFM1, TMEM44, ZFAT, HK3, POLI, SPSB2, TMEM202, CYP4F8, LARS1, ADGRF3, MYO9B, FRY, CCDC144A, UPB1, FECH, MARCHF10, ENTREP1, OR52E8,
LNX2, DLG5, PTPN6, MUC17, KDM4B, POTEI, TARBP1, E2F1, LAMB4, ZNF592, AHNAK2, OSBPL5, TLN2, DLG2, CACNA1H, HAS3, MYO3B, LRBA, KIAA1671, IDUA, PPP4R4, NID2, DNAI2, NCKAP1L, HMCN1,
SLFN13, SLCO1A2, ATP8A2, CACNG4, ANKRD36C, CSHL1, ABCA13, MNS1, MIPEP, WDR72, ABCA4, CSK, OBSL1, FGD3, TCAF2, MLH3, TCP10L3, STAB2, SLC34A1, KDM2A, AKAP7, SLC35B3, COL20A1, KCNH7, MAML3,
SUSD2, ZNF782, FAT2, MSANTD4, BPTF, ADGRV1, USP17L2, FCMR, ZNF439, ATG2B, IKBKB, TCP11, VWF, ZSWIM5, PRRC2B, OBI1, LARP4, TMPRSS11F, DIPK1C, ADAMTSL4, KCNAB2, PELP1, TMEM132A, TMEM63B, FAF1,
SCRIB, CAPN10, GPRIN2, MTRF1L, ALPK3, STAT2, ZNF804B, ACSF3, NOL10, PAN3, SEL1L2, DEPDC1B, PTK2, FZD8, OR5H14, TRUB2, ATP8B1, PCDHB10, EXOC3L4, ROS1, TBC1D14, TPBG, LRRC47, HAUS4, ESRP1,
GLCE, VWA5B2, LY9, CLGN, FSD1, RELN, LHX4, BAP1, DAPK1, COG1, TENM2, OR6F1, KHDRBS3, TAS2R4, CFAP74, PRPF19, ZNF484, CYP2B6, KMT2D, CDC16, ENG, IPO9, RREB1, PCDHA11, ANXA7,
KIR3DL1, SYNGAP1, PSMD5, TPCN2, COLGALT1, DCHS2, OR5C1, KRT7, NOMO1, RSPH10B2, GLIS2, ASTN2, FHDC1, HYDIN, TAF1C, RYR2, KIF1B, FN1, H1-5, ATP1A1-AS1, BIRC6, ATP7A, NEK7, IKBIP, HIVEP2,
ABCA10, ZNF689, RILPL2, SI, TAS2R8, HCLS1, TRAF2, AP4B1, THADA, OGN, MRPL13, MUC16, TROAP, ZNF436, EVI5L, ZNF263, GLIPR1, PRPF38A, PTPN21, SPAG9, NAA60, MUC5AC, GNA14, GLI2, PACSIN1,
GHRL, MYH15, FMO1, CRACR2A, TLX3, NXPH4, NUP155, GPATCH4, SLC30A8, PRDM7, KLF6, TBL3, ZNF175, KLK3, AHNAK, SAMD15, DPP8, POPDC3, CNTNAP3, KIFC3, AKAP9, VILL, KSR2, PDE6A, ZMIZ2,
INTS9, ATG4A, DRC7, OR8B3, MMS19, XIRP2, ACADS, SPTBN2, ANO7, KYAT3, HACL2, TIGIT, TMPRSS15, SLC35H1, CYP26B1, RUFY2, PTPA, SERPINF1, CNTNAP3B, ZBTB48, POM121, CD33, CHIA, ZCCHC14, LRRK2,
SDC3, SLC43A1, SYNGR2, MUC5B, ZNF75A, MR1, TRRAP, RIOX2, CSNK1D, SYNM, MUC12, UBR5, MGAT3, PLEKHN1, MAST2, TGFBI, KIF18B, VAMP1, THBS2, B3GNT2, TRIM59, USP5, NIN, NCKAP5, NOL8,
DCDC1, PDE11A, PDE3B, RSKR, DRAP1, ZFX, SIRAL2, ZSCAN21, NEB, ULK2, MICAL2, TNPO3, SLC2A3, TDRD9, EWSR1, VIRMA, PSD3, HOXD10, SUCLG2, SLC17A9, SCN5A, TRDN, CRIP2, APOA4, ABCC12,
STH, SALL2, ACAD10, GGT7, TYK2, ZIC2, SRRT, RANBP2, ANKRD17, ERN1, HAL, PCDH7, SV2C, SPTBN5, ANKRD13C-DT, SPATA1, ZC2HC1C, TSC2, MADD, MEFV, DDX55, BDKRB1, ARAP2, CADPS, HS6ST1,
DNAJC10, NGEF, LAMA1, DCAF12, ILF2, KIR3DL3, CHRM3, MEX3D, PKD1, FREM2, ZNF605, BCAT1, CTNS, APP, NUP153, HRNR, ABTB3, ELOB, FBRS, KANSL3, CHD1L, CECR2, KIF21B, TTLL8, FRMD6,
EPGN, AVPR1A, KLHL2, SPART, PLXNA3, METAP1D, THEM4, SWT1, CTSF, OR14K1, LRP2, MAP3K8, KMT2C, GPR84, PLEKHA1, CD1E, FXYD3, NNT, VPS45, MYOG, DNAH6, CISH, RINT1, ANK2, LRIG1,
CHCHD5, PRAMEF11, SMG7, DMXL1, SF1

Gene set: KP-N-YN
Human neuroblastoma cell line. (BRENDA Tissue and Enzyme Source Ontology, BTO_0003546)
